double-stranded telomeric DNA binding
Saccharomyces cerevisiae S288C, Gene Ontology annotations

Binding to double-stranded telomere-associated DNA.

Identifier: GO:0003691
Parent terms: is a double-stranded DNA binding; is a telomeric repeat DNA binding
Aspect: molecular function
Evidence codes: IBA biological aspect of ancestor; IDA direct assay; IMP mutant phenotype

Genes annotated directly (6):
- MRE11 (MRX complex nuclease subunit): enables, IDA PMID:17698079
- NPL3 (mRNA-binding protein NPL3): enables, IDA PMID:32026548
- RAD50 (MRX complex DNA-binding subunit): enables, IDA PMID:17698079; IBA
- RAP1 (DNA-binding transcription factor RAP1): enables, IMP PMID:8620531
- TBF1 (Tbf1p): enables, IBA
- XRS2 (Xrs2p): enables, IDA PMID:17698079
